# sensitive to brefeldin A (part 1 of 2)

Organism: Schizosaccharomyces pombe
Source: PomBase single-locus phenotype annotations

A phenotype observed in the vegetative growth phase of the life cycle in which cells show increased sensitivity to brefeldin A. Cells stop growing (and may die) at a concentration of brefeldin A that allows wild type cells to grow.

Genes whose perturbation gives this phenotype (724):
- mph1: mph1delta (deletion, cell growth assay) PMID:15821139
- pkp1: pkp1delta (deletion, cell growth assay) PMID:37787768
- vtc4: vtc4delta (deletion, cell growth assay) PMID:37787768
- coq11 (ubiquinone biosynthesis protein Coq11): coq11delta (deletion, cell growth assay) PMID:37787768
- sec74: sec74delta (deletion, cell growth assay) PMID:37787768
- rnf170: rnf170delta (deletion, cell growth assay) PMID:37787768
- erv29: erv29delta (deletion, cell growth assay) PMID:37787768
- SPOM_SPBC18E5.08: SPBC18E5.08delta (deletion, cell growth assay) PMID:37787768
- msn5: msn5delta (deletion, cell growth assay) PMID:37787768
- wdr21 (WD-repeat family protein wdr21): wdr21delta (deletion, cell growth assay) PMID:37787768
- uap1: uap1delta (deletion, cell growth assay) PMID:37787768
- gid7: gid7delta (deletion, cell growth assay) PMID:37787768
- SPOM_SPBC3H7.05C: acn1delta (deletion, cell growth assay) PMID:37787768
- ire1: ire1delta (deletion, cell growth assay) PMID:15821139
- mfm2: mfm2delta (deletion, cell growth assay) PMID:37787768
- rbd1: rbd1delta (deletion, cell growth assay) PMID:37787768
- SPOM_SPCC777.06C: SPCC777.06cdelta (deletion, cell growth assay) PMID:37787768
- nap2: nap2delta (deletion, cell growth assay) PMID:37787768
- smp4: smp4delta (deletion, cell growth assay) PMID:37787768
- mde4: mde4delta (deletion, cell growth assay) PMID:37787768
- SPOM_SPNCRNA.463: SPNCRNA.463+ (wild_type, Overexpression, cell growth assay) PMID:34984977
- SPOM_SPNCRNA.808: SPNCRNA.507delta(-7)-150 (partial_nucleotide_deletion, cell growth assay) PMID:34984977; SPNCRNA.808delta (deletion, cell growth assay) PMID:34984977
- spt2: spt2delta (deletion, cell growth assay) PMID:37787768
- hhy1: hhy1delta (deletion, cell growth assay) PMID:37787768
- qcr2: qcr2delta (deletion, cell growth assay) PMID:37787768
- SPOM_SPBC557.05: SPBC557.05delta (deletion, cell growth assay) PMID:37787768
- fin1: fin1delta (deletion, cell growth assay) PMID:37787768
- gon7: gon7delta (deletion, cell growth assay) PMID:37787768
- pef1: pef1delta (deletion, cell growth assay) PMID:15821139
- nmt1: nmt1delta (deletion, cell growth assay) PMID:37787768
- med18: med18delta (deletion, cell growth assay) PMID:37787768
- gmh6: gmh6delta (deletion, cell growth assay) PMID:37787768
- rga2: rga2delta (deletion, cell growth assay) PMID:37787768
- mhf2: mhf2delta (deletion, cell growth assay) PMID:37787768
- ppk32: ppk32delta (deletion, cell growth assay) PMID:27191590; ppk32-DD (amino_acid_mutation, Not assayed or wild type, cell growth assay) PMID:27191590; ppk32-AAXX (amino_acid_mutation, Not assayed or wild type, cell growth assay) PMID:27191590; 1 more
- btf3: btf3delta (deletion, cell growth assay) PMID:37787768
- tfb6 (transcription factor TFIIH complex subunit Tfb6): tfb6delta (deletion, cell growth assay) PMID:37787768
- gmh4: gmh4delta (deletion, cell growth assay) PMID:37787768
- dbl2: dbl2delta (deletion, cell growth assay) PMID:34984977
- rho2: rho2delta (deletion, cell growth assay) PMID:37787768
- mtx1: mtx1delta (deletion, cell growth assay) PMID:37787768
- gaf1: gaf1delta (deletion, cell growth assay) PMID:24463365
- rox3: rox3delta (deletion, cell growth assay) PMID:37787768
- ort1 (carboxylic acid transporter): ort1delta (deletion, cell growth assay) PMID:37787768
- rrp2: rrp2delta (deletion, cell growth assay) PMID:37787768
- not11: not11delta (deletion, cell growth assay) PMID:37787768
- apl6: apl6delta (deletion, cell growth assay) PMID:37787768
- mug113: mug113delta (deletion, cell growth assay) PMID:37787768
- apl4: apl4delta (deletion, cell growth assay) PMID:37787768
- wis4 (MAP kinase kinase kinase Wis4): wis4delta (deletion, cell growth assay) PMID:15821139
- coq4: coq4delta (deletion, cell growth assay) PMID:37787768
- SPOM_SPBPB10D8.07C: ssu4delta (deletion, cell growth assay) PMID:37787768
- sno1: sno1delta (deletion, cell growth assay) PMID:37787768
- pdr16: pdr16delta (deletion, cell growth assay) PMID:37787768
- tcb1: tcb1delta (deletion, cell growth assay) PMID:37787768
- SPOM_SPCPB1C11.02: SPCPB1C11.02delta (deletion, cell growth assay) PMID:37787768
- rps3001: rps3001delta (deletion, cell growth assay) PMID:37787768
- fkh1: fkh1delta (deletion, cell growth assay) PMID:27191590
- mga2: mga2delta (deletion, cell growth assay) PMID:37787768
- aps2 (AP-2 adaptor complex subunit Aps2): aps2delta (deletion, cell growth assay) PMID:37787768
- rpl1202: rpl1202delta (deletion, cell growth assay) PMID:37787768
- mek1: mek1delta (deletion, cell growth assay) PMID:15821139
- SPOM_SPCC191.01 (uncharacterized protein): SPCC191.01delta (deletion, cell growth assay) PMID:37787768
- pex5: pex5delta (deletion, cell growth assay) PMID:37787768
- mme1: mme1delta (deletion, cell growth assay) PMID:37787768
- cmr2: cmr2delta (deletion, cell growth assay) PMID:37787768
- pex14: pex14delta (deletion, cell growth assay) PMID:37787768
- blt1: blt1delta (deletion, cell growth assay) PMID:37787768
- cyb502: cyb502delta (deletion, cell growth assay) PMID:37787768
- cdc73: cdc73delta (deletion, cell growth assay) PMID:37787768
- SPOM_SPCC16C4.04: pex26delta (deletion, cell growth assay) PMID:37787768
- SPOM_SPNCRNA.401: SPNCRNA.401delta (deletion, cell growth assay) PMID:34984977
- fsh2: fsh2delta (deletion, cell growth assay) PMID:37787768
- ubp4: ubp4delta (deletion, cell growth assay) PMID:37787768
- mag2: mag2delta (deletion, cell growth assay) PMID:37787768
- SPOM_SPNCRNA.412: SPNCRNA.412delta (deletion, cell growth assay) PMID:34984977
- atp17: atp17delta (deletion, cell growth assay) PMID:37787768
- oga1: oga1delta (deletion, cell growth assay) PMID:37787768
- pep3 (ubiquitin-protein ligase E3): pep3delta (deletion, cell growth assay) PMID:37787768
- wtf21: wtf21delta (deletion, cell growth assay) PMID:37787768
- pex1: pex1delta (deletion, cell growth assay) PMID:37787768
- cox17: cox17delta (deletion, cell growth assay) PMID:37787768
- gar2: gar2delta (deletion, cell growth assay) PMID:37787768
- dnt1: dnt1delta (deletion, cell growth assay) PMID:37787768
- tam6: dmo2delta (deletion, cell growth assay) PMID:37787768
- ada2: ada2delta (deletion, cell growth assay) PMID:37787768
- nem1 (Nem1-Spo7 phosphatase complex catalytic subunit Nem1): nem1delta (deletion, cell growth assay) PMID:37787768
- alg10: alg10delta (deletion, cell growth assay) PMID:37787768
- rsa1: rsa1delta (deletion, cell growth assay) PMID:37787768
- ssu72 (RNA polymerase II CTD phosphatase Ssu72): ssu72delta (deletion, cell growth assay) PMID:37787768
- SPOM_SPAC5H10.07: SPAC5H10.07delta (deletion, cell growth assay) PMID:37787768
- fab1: fab1delta (deletion, cell growth assay) PMID:37787768
- gyp10: gyp10delta (deletion, cell growth assay) PMID:37787768
- sbh1: sbh1delta (deletion, cell growth assay) PMID:37787768
- snf5: snf5delta (deletion, cell growth assay) PMID:37787768
- rep2: rep2delta (deletion, cell growth assay) PMID:37787768
- pub3: pub3delta (deletion, cell growth assay) PMID:37787768
- spc1: spc1delta (deletion, cell growth assay) PMID:37787768
- apl1: apl1delta (deletion, cell growth assay) PMID:37787768
- tup12: tup12delta (deletion, cell growth assay) PMID:37787768
- alg12 (dolichyl-P-Man:Man(7)GlcNAc(2)-PP-dolichyl-alpha-1,6-mannosyltransferase): alg12delta (deletion, cell growth assay) PMID:37787768
- bdc1: bdc1delta (deletion, cell growth assay) PMID:37787768
- pex8: pex8delta (deletion, cell growth assay) PMID:37787768
- rad57 (DNA recombination mediator, RecA family ATPase Rad57/Rhp57): rad57delta (deletion, cell growth assay) PMID:37787768
- leo1: leo1delta (deletion, cell growth assay) PMID:37787768
- cul3 (cullin 3): cul3delta (deletion, cell growth assay) PMID:37787768
- fma2: fma2delta (deletion, cell growth assay) PMID:37787768
- ppr7: ppr7delta (deletion, cell growth assay) PMID:37787768
- erd2: erd2delta (deletion, cell growth assay) PMID:37787768
- cox16: cox16delta (deletion, cell growth assay) PMID:37787768
- mei3: mei3delta (deletion, cell growth assay) PMID:37787768
- pds5: pds5delta (deletion, cell growth assay) PMID:37787768
- hsp3101 (glyoxylase III Hsp3101): hsp3101delta (deletion, cell growth assay) PMID:37787768
- clg1: clg1delta (deletion, cell growth assay) PMID:34984977; clg1delta (deletion, cell growth assay) PMID:37787768
- eap1 (eIF4E-associated protein Eap1): eap1delta (deletion, cell growth assay) PMID:37787768
- his7: his7delta (deletion, cell growth assay) PMID:37787768
- SPOM_SPACUNK4.20: SPACUNK4.20delta (deletion, cell growth assay) PMID:37787768
- ina22: ina22delta (deletion, cell growth assay) PMID:37787768
- SPOM_SPAC8E11.06: SPAC8E11.06delta (deletion, cell growth assay) PMID:37787768
- SPOM_SPCC1919.04: SPCC1919.04delta (deletion, cell growth assay) PMID:37787768
- hom6 (homoserine dehydrogenase): hom6delta (deletion, cell growth assay) PMID:37787768
- alp7 (kinetochore-associated protein Alp7): alp7delta (deletion, cell growth assay) PMID:37787768
- trx2: trx2delta (deletion, cell growth assay) PMID:37787768
- sgp1: sgp1delta (deletion, cell growth assay) PMID:37787768
- ccc2: ccc2delta (deletion, cell growth assay) PMID:37787768
- gef1 (RhoGEF for Cdc42 (Gef1)): gef1delta (deletion, cell growth assay) PMID:37787768
- png1: png1delta (deletion, cell growth assay) PMID:37787768
- ppk38: ppk38delta (deletion, cell growth assay) PMID:15821139
- apl3: apl3delta (deletion, cell growth assay) PMID:37787768
- fsf1: fsf1delta (deletion, cell growth assay) PMID:37787768
- srs2: srs2delta (deletion, cell growth assay) PMID:37787768
- ptc2: ptc2delta (deletion, cell growth assay) PMID:37787768
- pro1: pro1delta (deletion, cell growth assay) PMID:37787768
- rps2302: rps2302delta (deletion, cell growth assay) PMID:37787768
- pof12 (F-box protein Pof12): pof12delta (deletion, cell growth assay) PMID:37787768
- ctp1: ctp1delta (deletion, cell growth assay) PMID:37787768
- SPOM_SPBC887.02: SPBC887.02delta (deletion, cell growth assay) PMID:37787768
- amt2: amt2delta (deletion, cell growth assay) PMID:37787768
- ilv5: ilv5delta (deletion, cell growth assay) PMID:37787768
- elp2: elp2delta (deletion, cell growth assay) PMID:37787768
- SPOM_SPBC713.07C: SPBC713.07cdelta (deletion, cell growth assay) PMID:37787768
- ura2: ura2delta (deletion, cell growth assay) PMID:37787768
- wis1 (mitogen-activated protein kinase kinase Wis1): wis1delta (deletion, cell growth assay) PMID:15821139
- ubi3: ubi3delta (deletion, cell growth assay) PMID:37787768
- gem1: gem1delta (deletion, cell growth assay) PMID:37787768
- cch1: cch1delta (deletion, cell growth assay) PMID:37787768
- mbf1: mbf1delta (deletion, cell growth assay) PMID:37787768
- pet1: pet1delta (deletion, cell growth assay) PMID:37787768
- dbp7: dbp7delta (deletion, cell growth assay) PMID:37787768
- alg5: alg5delta (deletion, cell growth assay) PMID:37787768
- vps35: vps35delta (deletion, cell growth assay) PMID:37787768
- SPOM_SPNCRNA.1460: SPNCRNA.1460delta (deletion, cell growth assay) PMID:34984977
- rrp17: rrp17delta (deletion, cell growth assay) PMID:37787768
- cum1: cum1delta (deletion, cell growth assay) PMID:37787768
- puf4: puf4delta (deletion, cell growth assay) PMID:37787768
- spo4: spo4delta (deletion, cell growth assay) PMID:15821139
- fbh1: fbh1delta (deletion, cell growth assay) PMID:37787768
- rpm1: rpm1delta (deletion, cell growth assay) PMID:37787768
- cho2: cho2delta (deletion, cell growth assay) PMID:37787768
- csk1: csk1delta (deletion, cell growth assay) PMID:15821139
- SPOM_SPAC1805.16C: SPAC1805.16cdelta (deletion, cell growth assay) PMID:37787768
- ade8 (adenylosuccinate lyase Ade8): ade8delta (deletion, cell growth assay) PMID:37787768
- rad52: rad52delta (deletion, cell growth assay) PMID:37787768
- fzo1: fzo1delta (deletion, cell growth assay) PMID:37787768
- nem2: nem2delta (deletion, cell growth assay) PMID:37787768
- git3 (G-protein-coupled receptor Git3): git3delta (deletion, cell growth assay) PMID:37787768
- gga22: gga22delta (deletion, cell growth assay) PMID:37787768
- yam8: yam8delta (deletion, cell growth assay) PMID:37787768
- mak1: mak1delta (deletion, cell growth assay) PMID:37787768
- mpc2: mpc2delta (deletion, cell growth assay) PMID:37787768
- nbr1: nbr1delta (deletion, cell growth assay) PMID:24463365
- dml1: dml1delta (deletion, cell growth assay) PMID:37787768
- csx1 (RNA-binding protein Csx1): csx1delta (deletion, cell growth assay) PMID:37787768
- SPOM_SPNCRNA.1624: SPNCRNA.1624+ (wild_type, Overexpression, cell growth assay) PMID:34984977
- hus5 (small ubiquitin-like modifier-conjugating enzyme Hus5): hus5delta (deletion, cell growth assay) PMID:37787768
- mam2: mam2delta (deletion, cell growth assay) PMID:37787768
- kgd4: kgd4delta (deletion, cell growth assay) PMID:37787768
- kap114: kap114delta (deletion, cell growth assay) PMID:37787768
- pex3: pex3delta (deletion, cell growth assay) PMID:37787768
- puc1: puc1delta (deletion, cell growth assay) PMID:37787768
- sgf73: sgf73delta (deletion, cell growth assay) PMID:37787768
- alg8: alg8delta (deletion, cell growth assay) PMID:37787768
- lsk1 (P-TEFb-associated cyclin-dependent protein kinase Lsk1): lsk1delta (deletion, cell growth assay) PMID:37787768
- arg41: arg41delta (deletion, cell growth assay) PMID:37787768
- urg3 (protein urg3): urg3delta (deletion, cell growth assay) PMID:37787768
- abo1: abo1delta (deletion, cell growth assay) PMID:37787768
- lsc2: lsc2delta (deletion, cell growth assay) PMID:37787768
- hrp1: hrp1delta (deletion, cell growth assay) PMID:37787768
- SPOM_SPAC13C5.04: SPAC13C5.04delta (deletion, cell growth assay) PMID:37787768
- SPOM_SPAC1093.07: SPAC1093.07delta (deletion, cell growth assay) PMID:37787768
- stc1: stc1delta (deletion, cell growth assay) PMID:37787768
- tah18 (NADPH-dependent diflavin oxidoreductase Tah18): tah18delta (deletion, cell growth assay) PMID:37787768
- dia4: dia4delta (deletion, cell growth assay) PMID:37787768
- tor2: tor2-51 (unknown, Not assayed or wild type, cell growth assay) PMID:27191590
- otg2: otg2delta (deletion, cell growth assay) PMID:37787768
- set3: set3delta (deletion, cell growth assay) PMID:37787768
- php3: php3delta (deletion, cell growth assay) PMID:37787768
- plh1: plh1delta (deletion, cell growth assay) PMID:37787768
- coa5: coa5delta (deletion, cell growth assay) PMID:37787768
- swi2: swi2delta (deletion, cell growth assay) PMID:37787768
- opi10: opi10delta (deletion, cell growth assay) PMID:37787768
- fep1: fep1delta (deletion, cell growth assay) PMID:37787768
- SPOM_SPAC2F3.18C: SPAC2F3.18cdelta (deletion, cell growth assay) PMID:34984977
- pas4: pas4delta (deletion, cell growth assay) PMID:37787768
- dnf2: dnf2delta (deletion, cell growth assay) PMID:37787768
- ccp1: ccp1delta (deletion, cell growth assay) PMID:37787768
- sck2: sck2delta (deletion, cell growth assay) PMID:15821139; sck2delta (deletion, cell growth assay) PMID:24463365; sck2delta (deletion, cell growth assay) PMID:37787768
- txl1: txl1delta (deletion, cell growth assay) PMID:37787768
- SPOM_SPCC417.09C: sdr1delta (deletion, cell growth assay) PMID:37787768
- emr1: emr1delta (deletion, cell growth assay) PMID:37787768
- zip3: zip3delta (deletion, cell growth assay) PMID:37787768
- mug109: mug109delta (deletion, cell growth assay) PMID:37787768
- lag1: lag1delta (deletion, cell growth assay) PMID:37787768
- rik1: rik1delta (deletion, cell growth assay) PMID:37787768
- meu22: meu22delta (deletion, cell growth assay) PMID:37787768
- SPOM_SPAC24H6.13: SPAC24H6.13delta (deletion, cell growth assay) PMID:37787768
- lip2: lip2delta (deletion, cell growth assay) PMID:37787768
- SPOM_SPBC14F5.10C: SPBC14F5.10cdelta (deletion, cell growth assay) PMID:37787768
- pdi2: pdi2delta (deletion, cell growth assay) PMID:37787768
- alp31: alp31delta (deletion, cell growth assay) PMID:37787768
- san1: san1delta (deletion, cell growth assay) PMID:37787768
- bch1: bch1delta (deletion, cell growth assay) PMID:37787768
- aat1: aat1delta (deletion, cell growth assay) PMID:37787768
- clp1: clp1delta (deletion, cell growth assay) PMID:37787768
- sap14: sap14delta (deletion, cell growth assay) PMID:37787768
- ckb2: ckb2delta (deletion, cell growth assay) PMID:37787768
- meu29: meu29delta (deletion, cell growth assay) PMID:37787768
- wee1: wee1delta (deletion, cell growth assay) PMID:15821139; wee1delta (deletion, cell growth assay) PMID:37787768
- SPOM_SPNCRNA.348: SPNCRNA.348+ (wild_type, Overexpression, cell growth assay) PMID:34984977
- toe1: toe1delta (deletion, cell growth assay) PMID:37787768
- eca39: eca39delta (deletion, cell growth assay) PMID:37787768
- wsp1: wsp1delta (deletion, cell growth assay) PMID:37787768
- git1: git1delta (deletion, cell growth assay) PMID:37787768
- idh1: idh1delta (deletion, cell growth assay) PMID:37787768
- vsl1: vsl1delta (deletion, cell growth assay) PMID:37787768
- rad50: rad50delta (deletion, cell growth assay) PMID:37787768
- maa1: maa1delta (deletion, cell growth assay) PMID:37787768
- pap1: pap1delta (deletion, cell growth assay) PMID:37787768; pap1delta (deletion, cell growth assay) PMID:9532803
- npp106: npp106delta (deletion, cell growth assay) PMID:37787768
- brl2: brl2delta (deletion, cell growth assay) PMID:37787768
- emc1: emc1delta (deletion, cell growth assay) PMID:37787768
- pik3: pik3delta (deletion, cell growth assay) PMID:37787768
- apl2: apl2delta (deletion, cell growth assay) PMID:37787768
- rgp1: rgp1delta (deletion, cell growth assay) PMID:37787768
- reg1: reg1delta (deletion, cell growth assay) PMID:37787768
- pmk1: pmk1delta (deletion, cell growth assay) PMID:15821139; pmk1delta (deletion, cell growth assay) PMID:37787768
- SPOM_SPAC823.09C: SPAC823.09cdelta (deletion, cell growth assay) PMID:37787768
- ptc3: ptc3delta (deletion, cell growth assay) PMID:37787768
- SPOM_SPAC1399.01C: SPAC1399.01cdelta (deletion, cell growth assay) PMID:37787768
- gpa2: gpa2delta (deletion, cell growth assay) PMID:37787768
- SPOM_SPAC513.07: SPAC513.07delta (deletion, cell growth assay) PMID:37787768
- oms1: oms1delta (deletion, cell growth assay) PMID:37787768
- rps23: rps23delta (deletion, cell growth assay) PMID:37787768
- cid11: cid11delta (deletion, cell growth assay) PMID:37787768
- yar1: yar1delta (deletion, cell growth assay) PMID:37787768
- aps3: aps3delta (deletion, cell growth assay) PMID:37787768
- any2: any2delta (deletion, cell growth assay) PMID:37787768
- erg28: erg28delta (deletion, cell growth assay) PMID:37787768
- gsf2: gsf2delta (deletion, cell growth assay) PMID:37787768
- SPOM_SPBC16G5.07C: sto1delta (deletion, cell growth assay) PMID:37787768
- SPOM_SPBC365.16: SPBC365.16delta (deletion, cell growth assay) PMID:37787768
- cyp9: cyp9delta (deletion, cell growth assay) PMID:37787768
- dbl6: dbl6delta (deletion, cell growth assay) PMID:37787768
- rav1: rav1delta (deletion, cell growth assay) PMID:37787768
- SPOM_SPNCRNA.414 (ncRNA): SPNCRNA.414+ (wild_type, Overexpression, cell growth assay) PMID:34984977
- sib3: sib3delta (deletion, cell growth assay) PMID:37787768
- syp1: syp1delta (deletion, cell growth assay) PMID:37787768
- gpt1: gpt1delta (deletion, cell growth assay) PMID:37787768
- ppk3: ppk3delta (deletion, cell growth assay) PMID:15821139
- SPOM_SPNCRNA.778: SPNCRNA.778delta (deletion, cell growth assay) PMID:34984977
- laf2: laf2delta (deletion, cell growth assay) PMID:37787768
- SPOM_SPBC12C2.03C: SPBC12C2.03cdelta (deletion, cell growth assay) PMID:37787768
- SPOM_SPCC1672.11C: SPCC1672.11cdelta (deletion, cell growth assay) PMID:37787768
- laf1: laf1delta (deletion, cell growth assay) PMID:37787768
- pom2: pom2delta (deletion, cell growth assay) PMID:15821139
- aly2: aly2delta (deletion, cell growth assay) PMID:37787768
- naa30: naa30delta (deletion, cell growth assay) PMID:37787768
- SPOM_SPBC17A3.06: SPBC17A3.06delta (deletion, cell growth assay) PMID:37787768
- thi1 (DNA-binding transcription factor Thi1): thi1delta (deletion, cell growth assay) PMID:37787768
- idn1: idn1delta (deletion, cell growth assay) PMID:37787768
- lys12 (homoisocitrate dehydrogenase Lys12): lys12delta (deletion, cell growth assay) PMID:37787768
- pfd3: pfd3delta (deletion, cell growth assay) PMID:37787768
- rcf2 (cytochrome c oxidase subunit Rcf2): rcf2delta (deletion, cell growth assay) PMID:37787768
- zrg17: zrg17delta (deletion, cell growth assay) PMID:24463365
- shm1 (serine hydroxymethyltransferase): shm1delta (deletion, cell growth assay) PMID:37787768
- SPOM_SPBC11C11.01: SPBC11C11.01delta (deletion, cell growth assay) PMID:37787768
- plc1: plc1delta (deletion, cell growth assay) PMID:37787768
- SPOM_SPCC1450.12: SPCC1450.12delta (deletion, cell growth assay) PMID:37787768
- pka1 (cAMP-dependent protein kinase catalytic subunit Pka1): pka1delta (deletion, cell growth assay) PMID:37787768
- hri1: hri1delta (deletion, cell growth assay) PMID:15821139
- SPOM_SPAC8E11.05C: laa2delta (deletion, cell growth assay) PMID:37787768
- nup40: nup40delta (deletion, cell growth assay) PMID:37787768
- win1: win1delta (deletion, cell growth assay) PMID:37787768
- pom1: pom1delta (deletion, cell growth assay) PMID:15821139; pom1delta (deletion, cell growth assay) PMID:37787768
- dad3: dad3delta (deletion, cell growth assay) PMID:37787768
- tcb3 (tricalbin): tcb3delta (deletion, cell growth assay) PMID:37787768
- SPOM_SPAC323.07C: SPAC323.07cdelta (deletion, cell growth assay) PMID:37787768
- sty1: sty1delta (deletion, cell growth assay) PMID:15821139
- prt1: prt1delta (deletion, cell growth assay) PMID:37787768; prt1delta (deletion, cell growth assay) PMID:22840777
- red1 (protein Red1): red1delta (deletion, cell growth assay) PMID:37787768
- SPOM_SPAC7D4.12C: SPAC7D4.12cdelta (deletion, cell growth assay) PMID:37787768
- imp2 (F-BAR domain protein Imp2): imp2delta (deletion, cell growth assay) PMID:37787768
- hal3: hal3delta (deletion, cell growth assay) PMID:37787768
- elp3: elp3delta (deletion, cell growth assay) PMID:37787768
- uri1: uri1delta (deletion, cell growth assay) PMID:37787768
- SPOM_SPCC297.05 (diacylglycerol-binding protein): SPCC297.05delta (deletion, cell growth assay) PMID:37787768
- end3 (actin cortical patch component End3): end3delta (deletion, cell growth assay) PMID:37787768
- SPOM_SPBC21.03C: SPBC21.03cdelta (deletion, cell growth assay) PMID:34984977; SPBC21.03cdelta (deletion, cell growth assay) PMID:37787768
- cwf29 (RNA-binding protein Cwf29): cwf29delta (deletion, cell growth assay) PMID:37787768
- pfd5: pfd5delta (deletion, cell growth assay) PMID:37787768
- gpd2: gpd2delta (deletion, cell growth assay) PMID:34984977; gpd2delta (deletion, cell growth assay) PMID:37787768
- fim1: fim1delta (deletion, cell growth assay) PMID:37787768
- elp4: elp4delta (deletion, cell growth assay) PMID:37787768
- cfr1: cfr1delta (deletion, cell growth assay) PMID:37787768
- rsn1: rsn1delta (deletion, cell growth assay) PMID:37787768
- vps45: vps45delta (deletion, cell growth assay) PMID:37787768
- his2: his2delta (deletion, cell growth assay) PMID:37787768
- cbf11: cbf11delta (deletion, cell growth assay) PMID:37787768
- ade7: ade7delta (deletion, cell growth assay) PMID:37787768
- sdo1: sdo1delta (deletion, cell growth assay) PMID:37787768
- ogm1: ogm1delta (deletion, cell growth assay) PMID:37787768
- tam13: tam13delta (deletion, cell growth assay) PMID:37787768
- ade4: ade4delta (deletion, cell growth assay) PMID:37787768
- lnp1: lnp1delta (deletion, cell growth assay) PMID:37787768
- dhm1: dhm1delta (deletion, cell growth assay) PMID:37787768
- rps1602: rps1602delta (deletion, cell growth assay) PMID:37787768
- emc6: emc6delta (deletion, cell growth assay) PMID:37787768
- dph7: dph7delta (deletion, cell growth assay) PMID:37787768
- hut1: hut1delta (deletion, cell growth assay) PMID:37787768
- SPOM_SPCC1020.13C: SPCC1020.13cdelta (deletion, cell growth assay) PMID:37787768
- mtl16: mtl16delta (deletion, cell growth assay) PMID:37787768
- naa38: naa38delta (deletion, cell growth assay) PMID:37787768
- new25 (protein new25): new25delta (deletion, cell growth assay) PMID:37787768
- git11 (heterotrimeric G protein gamma subunit Git11): git11delta (deletion, cell growth assay) PMID:37787768
- apm3: apm3delta (deletion, cell growth assay) PMID:37787768
- rrp1: rrp1delta (deletion, cell growth assay) PMID:37787768
- chk1: chk1delta (deletion, cell growth assay) PMID:15821139
- ell1: ell1delta (deletion, cell growth assay) PMID:37787768
- pex13: pex13delta (deletion, cell growth assay) PMID:37787768
- pub2: pub2delta (deletion, cell growth assay) PMID:37787768
- erv14: erv14delta (deletion, cell growth assay) PMID:37787768
- SPOM_SPAC1B3.20: SPAC1B3.20delta (deletion, cell growth assay) PMID:37787768
- lcb4: lcb4delta (deletion, cell growth assay) PMID:37787768
- ppa2: ppa2delta (deletion, cell growth assay) PMID:37787768
- rpl1102: rpl1102delta (deletion, cell growth assay) PMID:37787768
- SPOM_SPAC22A12.17C: SPAC22A12.17cdelta (deletion, cell growth assay) PMID:37787768
- lsg1 (Lsk1 complex gamma subunit lsg1): lsg1delta (deletion, cell growth assay) PMID:37787768
- alt1: alt1delta (deletion, cell growth assay) PMID:37787768
- gyp2: gyp2delta (deletion, cell growth assay) PMID:37787768
- gms1: gms1delta (deletion, cell growth assay) PMID:37787768
- his6: his6delta (deletion, cell growth assay) PMID:37787768
- prf1: prf1delta (deletion, cell growth assay) PMID:37787768
- mef2: gfm2delta (deletion, cell growth assay) PMID:37787768
- nep1: nep1delta (deletion, cell growth assay) PMID:37787768

Identifier: FYPO:0001501
Synonyms: hypersensitive to brefeldin A; sensitive to BFA; sensitive to brefeldin A during vegetative growth
Parent terms: is a increased sensitivity to chemical during vegetative growth
